# Cutaneous Mastocytosis

Organism: Homo sapiens
Source: DisGeNET, all sources
Class: Neoplastic Process

Score 0.3 or more (1):
- KIT (KIT proto-oncogene, receptor tyrosine kinase)

Score 0.1 to 0.3 (1):
- KITLG (KIT ligand)

Score below 0.1, mostly text-mined (125):
- BCL2 (BCL2 apoptosis regulator)
- ICAM1 (intercellular adhesion molecule 1)
- IL2RA (interleukin 2 receptor subunit alpha)
- IL6 (interleukin 6)
- IL13 (interleukin 13)
- ISG20 (interferon stimulated exonuclease gene 20)
- MSC (musculin)
- FN1 (fibronectin 1)
- IL3 (interleukin 3)
- SOD1 (superoxide dismutase 1)
- TLR4 (toll like receptor 4)
- AFP (alpha fetoprotein)
- ANPEP (alanyl aminopeptidase, membrane)
- BMP4 (bone morphogenetic protein 4)
- BRAF (B-Raf proto-oncogene, serine/threonine kinase)
- TSPO (translocator protein)
- CD28 (CD28 molecule)
- TNFRSF8 (TNF receptor superfamily member 8)
- CD44 (CD44 molecule (IN blood group))
- CDH2 (cadherin 2)
- CHRM3 (cholinergic receptor muscarinic 3)
- CISH (cytokine inducible SH2 containing protein)
- ATF2 (activating transcription factor 2)
- CSF2 (colony stimulating factor 2)
- CUX1 (cut like homeobox 1)
- DES (desmin)
- DHCR24 (24-dehydrocholesterol reductase)
- DLD (dihydrolipoamide dehydrogenase)
- DPP4 (dipeptidyl peptidase 4)
- E2F1 (E2F transcription factor 1)
- ERBB2 (erb-b2 receptor tyrosine kinase 2)
- FOLH1 (folate hydrolase 1)
- MTOR (mechanistic target of rapamycin kinase)
- GDNF (glial cell derived neurotrophic factor)
- GJA1 (gap junction protein alpha 1)
- GNB1 (G protein subunit beta 1)
- GOLGA4 (golgin A4)
- GPX1 (glutathione peroxidase 1)
- CXCL2 (C-X-C motif chemokine ligand 2)
- HIF1A (hypoxia inducible factor 1 subunit alpha)
- IGF1 (insulin like growth factor 1)
- IL1B (interleukin 1 beta)
- IL2 (interleukin 2)
- IL10 (interleukin 10)
- IL17A (interleukin 17A)
- ILK (integrin linked kinase)
- ITGB2 (integrin subunit beta 2)
- JUN (Jun proto-oncogene, AP-1 transcription factor subunit)
- KCNH2 (potassium voltage-gated channel subfamily H member 2)
- LAD1 (ladinin 1)
- LAMC2 (laminin subunit gamma 2)
- LPA (lipoprotein(a))
- MCL1 (MCL1 apoptosis regulator, BCL2 family member)
- MDM2 (MDM2 proto-oncogene)
- MECP2 (methyl-CpG binding protein 2)
- MMP9 (matrix metallopeptidase 9)
- NPM1 (nucleophosmin 1)
- PDCD1 (programmed cell death 1)
- PLCL1 (phospholipase C like 1 (inactive))
- PPARG (peroxisome proliferator activated receptor gamma)
- HTRA1 (HtrA serine peptidase 1)
- PTK2 (protein tyrosine kinase 2)
- RASA1 (RAS p21 protein activator 1)
- RPL17 (ribosomal protein L17)
- CCL4 (C-C motif chemokine ligand 4)
- CXCL6 (C-X-C motif chemokine ligand 6)
- CXCL12 (C-X-C motif chemokine ligand 12)
- SKP1 (S-phase kinase associated protein 1)
- SNCA (synuclein alpha)
- SPINK1 (serine peptidase inhibitor Kazal type 1)
- STAT3 (signal transducer and activator of transcription 3)
- TACR1 (tachykinin receptor 1)
- TCEA1 (transcription elongation factor A1)
- ELOC (elongin C)
- ELOB (elongin B)
- ELOA (elongin A)
- TFDP1 (transcription factor Dp-1)
- TGFB1 (transforming growth factor beta 1)
- TGFBR1 (transforming growth factor beta receptor 1)
- TIMP1 (TIMP metallopeptidase inhibitor 1)
- TLR3 (toll like receptor 3)
- TNF (tumor necrosis factor)
- TNFAIP6 (TNF alpha induced protein 6)
- TP53 (tumor protein p53)
- TP53BP1 (tumor protein p53 binding protein 1)
- VEGFA (vascular endothelial growth factor A)
- SOCS1 (suppressor of cytokine signaling 1)
- EIF3H (eukaryotic translation initiation factor 3 subunit H)
- PROM1 (prominin 1)
- NOG (noggin)
- ADIPOQ (adiponectin, C1Q and collagen domain containing)
- RECQL4 (RecQ like helicase 4)
- SPATA2 (spermatogenesis associated 2)
- CCS (copper chaperone for superoxide dismutase)
- ARFGEF1 (ARF guanine nucleotide exchange factor 1)
- TUBGCP2 (tubulin gamma complex component 2)
- PPARGC1A (PPARG coactivator 1 alpha)
- WDHD1 (WD repeat and HMG-box DNA binding protein 1)
- AGO2 (argonaute RISC catalytic component 2)
- HTRA2 (HtrA serine peptidase 2)
- PYCARD (PYD and CARD domain containing)
- CD274 (CD274 molecule)
- UBIAD1 (UbiA prenyltransferase domain containing 1)
- DCDC2 (doublecortin domain containing 2)
- WNT4 (Wnt family member 4)
- FBLIM1 (filamin binding LIM protein 1)
- ENOSF1 (enolase superfamily member 1)
- CCL28 (C-C motif chemokine ligand 28)
- GOPC (golgi associated PDZ and coiled-coil motif containing)
- WDR26 (WD repeat domain 26)
- FAM167A (family with sequence similarity 167 member A)
- HTRA3 (HtrA serine peptidase 3)
- UCN3 (urocortin 3)
- ZNF689 (zinc finger protein 689)
- ARID2 (AT-rich interaction domain 2)
- HTRA4 (HtrA serine peptidase 4)
- SPDYA (speedy/RINGO cell cycle regulator family member A)
- MIRLET7E (microRNA let-7e)
- MIR126 (microRNA 126)
- MIR155 (microRNA 155)
- MIR182 (microRNA 182)
- MIR30E (microRNA 30e)
- MIR429 (microRNA 429)
- HOTAIR (HOX transcript antisense RNA)
- RPL17-C18orf32 (RPL17-C18orf32 readthrough)

UMLS: C1136033
